Organism: Homo sapiens
Source: ChEA3 tissue library, innate immunity
Content: genes co-expressed with the factor in samples of this tissue

Co-expressed genes (300):
CRNN, IGKV1OR-3, PGAM1P3, CTD-2315A10.2, AC007312.3, RP11-38O23.7, RP11-50I19.1, RP11-323I15.3, RP11-272J7.6, SNX6P1, BMS1P19, RP11-126O22.4, RP11-126O22.5, RP11-760D2.4, SRRM1P2, PCMTD1P2, PRELID1P4, LUZP4, CYCSP2, PDHA2, OR13D3P, AC124312.1, PPP1R11P1, AC068491.3, RP11-3M1.3,
RP11-290P14.2, PRSS41, PRR15L, RP11-216N14.5, CTA-331F8.1, RP11-1082L8.1, RP11-579O24.1, RP1-3E10.2, RP11-126O22.1, SLC9A2, HMGN2P13, APOBEC4, PHB1P1, RP11-485C11.1, EI24P2, OTUB2, FAM8A6P, EPB41L1, AFAP1L1, RP3-514P16.1, RP11-441A11.1, SHANK3, FRMPD2B, RP11-439A17.5, RP11-283C24.2,
AC090498.1, CLDN24, RP11-97C18.1, KLK13, NUS1P3, RP11-542C16.2, TUBAP2, HNRNPA3P1, CIR1P2, RP3-422G23.4, GOLGA2P8, RP11-613M10.8, AF228730.5, RPL39P25, ETF1P3, RP11-893G17.4, RP11-306I1.1, SNX18P10, RP11-435I10.5, RP11-569G9.7, GJA5, RP11-330C7.4, TAS2R46, MTND4P6, RPS26P5,
AMD1P2, PGK2, HNRNPA1P13, LRRC8A, SNRPGP6, EEF1A1P24, RP11-337C18.4, RPL15P21, AC037459.4, GPC4, KRT18P48, CTD-2651B20.2, CAP1P2, NNT, SCDP1, KPNA7, CLIC4P1, EIF2S2P4, TPM3P2, RP11-447H19.2, ALPK3, CFAP251, ITGA3, HNRNPA1P43, PKMP2,
SETP4, GAPDHP76, AC073464.4, CTD-2224J9.8, RP11-646I19.1, RP11-154D3.1, RAP1BP1, RP4-801G22.2, RP11-438L7.3, CYCSP10, HSPA9P1, RP11-1084J3.1, HNRNPCL4, VDAC2P2, RP11-290L1.7, RP11-578F21.2, DOCK3, GS1-309P15.4, OR7M1P, RP11-1221G12.2, AC092569.2, RP11-441M10.1, EEF1A1P9, RP11-157L3.9, RP11-409C19.2,
TRBV23-1, RP11-58A17.2, YWHAEP5, OLA1P1, RP11-23F23.3, RP11-224P11.1, SALL4, EIF1P7, CTC-563A5.4, COX7BP1, ST13P10, ACTG1P21, RHOBTB2, ARHGAP40, AC020915.2, CYP51A1P1, RP11-90H3.1, RPL19P20, MTHFD2P5, RP11-609L3.1, PSMA6P1, RP11-270L13.1, RP11-114H7.2, EEF1A1P29, OR2A1,
NAP1L4P3, LDHBP2, SETSIP, IGKV1D-27, CTNNA1P1, RP11-533F5.2, TRPV6, CDC42P6, EEF1A1P32, GPAT2, RP5-874C20.6, GDF7, FNTAP2, ATP1B3P1, PSMC1P10, CXADRP2, API5P1, CDC42P3, RP5-837M10.1, RP3-508D13.1, CHCHD2P8, DHX57, RP11-347H15.2, AC138517.4, CTD-2014B16.1,
AC004076.9, FTH1P21, SUPT16HP1, RP11-334L9.1, RP11-177C12.4, RP3-522P13.1, RP4-775C13.1, CIAO1, IPO8P1, PKMP1, ST13P18, RSPO4, RPL35AP33, ZBTB45P1, RP11-494M8.1, EEF1A1P38, PKP4, RANP5, CTD-2313D3.1, RP3-412A9.15, RP11-220H4.6, EEF1A1P10, RP11-136I14.3, SDCBPP3, AC016716.1,
PRSS54, CAPRIN1, GLULP3, RTN3P1, IPO7P2, VKORC1L1, PSMA6P4, CLIC4P2, CLIC1P1, HNRNPLP1, AGO1, SRP72P1, ST13P20, SEC11B, RP11-69L16.3, AC073465.1, CHD4, RP11-39C10.1, ZNF680P1, RAC1P4, RP4-613B23.5, RAC1P5, RPS27P15, HERC2, RPS3AP12,
ARF4P1, SMARCA4, IPO7P1, HNRNPKP4, CYCSP45, HNRNPDP1, TXNP1, SNRNP200, HNRNPA1P53, RP11-244N20.7, SAR1AP1, IQGAP3, RP11-956J14.2, TBCAP1, RPRD2, AC005822.1, RP11-349N19.2, MYL12AP1, RPS2P2, PUDPP2, ATP5PBP7, AARS1, ALDH5A1, RP11-262M14.2, PPP1R2B,
RP11-452G18.1, BCLAF1P1, CTD-2210A23.1, RANP1, ZNF317P1, API5P2, RAB1C, RP11-507K12.1, HSP90AB3P, SMARCC1, CTD-3116E22.6, MORF4, RP11-365H23.1, MAGOH2P, RP11-316M21.9, RP11-516A11.1, PSMC1P12, ZMYM3, HS6ST1P1, YWHAZP7, RP11-775J23.2, RP11-553P9.1, ATP5PBP5, HNRNPH1P2, GPR88,
UBBP2, RP11-641A6.5, RP11-718B12.1, BIVM-ERCC5, RP11-90H3.2, WDR82P2, HNRNPCL2, FTH1P16, RP5-1053E7.3, RP11-676M6.1, PRDX1P1, IARS1, RP11-566K19.8, ZNF444P1, AE000658.25, AC006026.9, THA1P, SYNGR1, EEF1A1P15, NCOR1, CHCHD2P7, UGT2B27P, DYNC1I2P1, RP11-30P6.1, GLRXP1

Transcription factor: ZNF728 (zinc finger protein 728)
